Organism: Drosophila melanogaster
Source: Gene Ontology annotations
Aspect: molecular function
Evidence codes: IBA biological aspect of ancestor; IDA direct assay; IMP mutant phenotype

Genes annotated directly (3):
- CG15822 (uncharacterized protein): enables, IBA
- nwk (nervous wreck): enables, IDA PMID:23761074
- snz (snazarus): enables, IMP PMID:31422916

GO term: phosphatidylinositol-3,4-bisphosphate binding
Binding to phosphatidylinositol-3,4-bisphosphate, a derivative of phosphatidylinositol in which the inositol ring is phosphorylated at the 3' and 4' positions.
Identifier: GO:0043325
Parent terms: is a phosphatidylinositol bisphosphate binding
